Organism: Homo sapiens
Source: Human Phenotype Ontology gene annotations

Genes with this phenotype in their diseases (20):
- ADH1C (alcohol dehydrogenase 1C (class I), gamma polypeptide): late-onset Parkinson disease (OMIM:168600)
- ATL1 (atlastin GTPase 1): hereditary spastic paraplegia 3A (OMIM:182600)
- ATXN2 (ataxin 2): late-onset Parkinson disease (OMIM:168600)
- ATXN3 (ataxin 3): late-onset Parkinson disease (OMIM:168600)
- ATXN8OS (ATXN8 opposite strand lncRNA): late-onset Parkinson disease (OMIM:168600)
- CACNA1A (calcium voltage-gated channel subunit alpha1 A): spinocerebellar ataxia type 6 (OMIM:183086, 1/5)
- EIF4G1 (eukaryotic translation initiation factor 4 gamma 1): Parkinson disease 18, autosomal dominant, susceptibility to (OMIM:614251)
- GBA1 (glucosylceramidase beta 1): late-onset Parkinson disease (OMIM:168600)
- MAPT (microtubule associated protein tau): late-onset Parkinson disease (OMIM:168600)
- MPZ (myelin protein zero): Charcot-Marie-Tooth disease type 1B (OMIM:118200)
- MT-TT (mitochondrially encoded tRNA threonine): late-onset Parkinson disease (OMIM:168600)
- NIPA1 (NIPA magnesium transporter 1): hereditary spastic paraplegia 6 (OMIM:600363)
- NR4A2 (nuclear receptor subfamily 4 group A member 2): late-onset Parkinson disease (OMIM:168600)
- OPA1 (OPA1 mitochondrial dynamin like GTPase): autosomal dominant optic atrophy, classic form (OMIM:165500)
- PMP22 (peripheral myelin protein 22): Charcot-Marie-Tooth disease type 1A (OMIM:118220)
- SNCA (synuclein alpha): autosomal dominant Parkinson disease 1 (OMIM:168601)
- SNCAIP (synuclein alpha interacting protein): late-onset Parkinson disease (OMIM:168600)
- SPAST (spastin): hereditary spastic paraplegia 4 (OMIM:182601)
- TBP (TATA-box binding protein): late-onset Parkinson disease (OMIM:168600)
- WASHC5 (WASH complex subunit 5): hereditary spastic paraplegia 8 (OMIM:603563)

Phenotype: Insidious onset
Gradual, very slow onset of disease manifestations.
Identifier: HP:0003587
Synonyms: Gradual onset
Parent terms: is a Temporal pattern
